microRNA set: GBF1
Species: Homo sapiens
Database: miEAA, NPInter mature

microRNAs (35):
hsa-miR-503-3p hsa-miR-424-5p hsa-miR-542-3p hsa-miR-509-3p hsa-miR-103a-2-5p hsa-miR-3144-3p hsa-miR-759 hsa-miR-320a-3p hsa-miR-4271 hsa-miR-483-3p hsa-miR-1827 hsa-miR-5590-3p hsa-miR-15b-5p hsa-miR-7-2-3p hsa-miR-320c hsa-miR-1207-3p hsa-miR-16-1-3p hsa-miR-1231 hsa-miR-543 hsa-miR-320d hsa-miR-1909-3p hsa-miR-142-3p hsa-miR-195-3p hsa-miR-143-3p hsa-miR-497-3p
hsa-miR-299-3p hsa-miR-135a-3p hsa-miR-2278 hsa-miR-320b hsa-miR-661 hsa-miR-3191-3p hsa-miR-30b-3p hsa-miR-628-3p hsa-miR-1288-3p hsa-miR-365a-3p
